Organism: Homo sapiens
Source: DisGeNET, all sources
Class: Neoplastic Process

Score below 0.1, mostly text-mined (6):
- EXT1 (exostosin glycosyltransferase 1)
- BCL2 (BCL2 apoptosis regulator)
- EXT2 (exostosin glycosyltransferase 2)
- HSPG2 (heparan sulfate proteoglycan 2)
- PTHLH (parathyroid hormone like hormone)
- SDC2 (syndecan 2)

Disease: Secondary Peripheral Chondrosarcoma
UMLS: C4054043
